Organism: Homo sapiens
Source: Harmonizome dataset GeneRIF Biological Term Annotations
Set type: biological term
Association: gene-biological term associations from literature-supported statements describing functions of genes
Measurement: association by literature curation

Genes (7):
TNF, SERPINE1, GLP1R, NPPA, VCAM1, ICAM1, NPPB

Set: liraglutide
